Organism: Homo sapiens
Source: Harmonizome dataset DisGeNET Gene-Disease Associations
Set type: disease
Association: gene-disease associations curated from genetic association studies
Measurement: genetic association by data aggregation from genome-wide association and other genetic association studies

Genes (29):
HLA-DRB1, STING1, F5, CYP19A1, SH2B2, APOH, ABCA1, PROC, MTHFR, IRF5, KLK3, IFNA1, S100A10, IL10, ANXA5, IL37, P2RX7, CFH, IL17A, HMGB1, F2, PTPN22, IL23A, IFNA13, SKAP2,
RBM45, IFNL1, HLA-DQB1, TNF

Gene set: Primary Antiphospholipid Syndrome
Link: https://www.disgenet.org/browser/0/1/0/C0409980
